hypermethioninemia with deficiency of S-adenosylhomocysteine hydrolase
Drosophila melanogaster, Alliance of Genome Resources disease annotations

A hypermethioninemia characterized by autosomal recessive inheritance of psychomotor delay, severe myopathy, hypermethioninaemia and elevated serum creatine kinase levels that has material basis in compound heterozygous mutation in the AHCY gene on chromosome 20q11.

Identifier: DOID:0111039
Synonyms: AHCY-RELATED DISORDER; hypermethioninemia due to S-adenosylhomocysteine hydrolase deficiency; hypermethioninemia with S-adenosylhomocysteine hydrolase deficiency; psychomotor retardation due to S-adenosylhomocysteine hydrolase deficiency
Parent terms: is a hypermethioninemia
Evidence codes: IEA electronic annotation

Associated genes (1):
- Ahcy (Adenosylhomocysteinase): implicated via orthology, IEA based on AHCY (Hsa)
